Organism: Homo sapiens
Source: Harmonizome dataset COMPARTMENTS Text-mining Protein Localization Evidence Scores
Set type: cellular component
Association: protein-cellular component associations from automated text-mining of biomedical literature
Measurement: association by text-mining

Genes (35):
- PLOD1 (procollagen-lysine,2-oxoglutarate 5-dioxygenase 1)
- CYP26A1 (cytochrome P450 family 26 subfamily A member 1)
- SPX (spexin hormone)
- BFSP2 (beaded filament structural protein 2)
- ARPP21 (cAMP regulated phosphoprotein 21)
- LHPP (phospholysine phosphohistidine inorganic pyrophosphate phosphatase)
- NPDC1 (neural proliferation, differentiation and control 1)
- NME1-NME2 (NME1-NME2 readthrough)
- PGAP3 (post-GPI attachment to proteins phospholipase 3)
- CPA2 (carboxypeptidase A2)
- ALLC (allantoicase)
- TRIM10 (tripartite motif containing 10)
- CPA1 (carboxypeptidase A1)
- NME2 (NME/NM23 nucleoside diphosphate kinase 2)
- AIP (AHR interacting HSP90 co-chaperone)
- TRIM26 (tripartite motif containing 26)
- RBBP9 (RB binding protein 9, serine hydrolase)
- TRIM15 (tripartite motif containing 15)
- DCD (dermcidin)
- CLPS (colipase)
- RNH1 (ribonuclease/angiogenin inhibitor 1)
- GZMM (granzyme M)
- RAF1 (Raf-1 proto-oncogene, serine/threonine kinase)
- CARS1 (cysteinyl-tRNA synthetase 1)
- FBXO17 (F-box protein 17)
- SARS1 (seryl-tRNA synthetase 1)
- TXN (thioredoxin)
- SRI (sorcin)
- MGAM (maltase-glucoamylase)
- UQCRFS1 (ubiquinol-cytochrome c reductase, Rieske iron-sulfur polypeptide 1)
- PORCN (porcupine O-acyltransferase)
- CLEC3A (C-type lectin domain family 3 member A)
- CLEC2B (C-type lectin domain family 2 member B)
- CLEC10A (C-type lectin domain containing 10A)
- OVGP1 (oviductal glycoprotein 1)

Set: light-harvesting complex, peripheral complex
Bacteriochlorophyll a binding complex that is peripherally associated to the bacterial reaction center. (Gene Ontology, GO_0030079)
